GO term: inositol-1,4-bisphosphate 1-phosphatase activity
Species: Candida albicans SC5314
Database: Gene Ontology annotations
Description: Catalysis of the reaction: 1D-myo-inositol 1,4-bisphosphate + H2O = 1D-myo-inositol 4-phosphate + phosphate.
Identifier: GO:0004441
Parent terms: is a inositol bisphosphate phosphatase activity
Aspect: molecular function
Evidence codes: IEA electronic annotation

Genes annotated directly (1):
- HAL22 (Hal22p): enables, IEA
